regulation of hormone levels
Rattus norvegicus, Gene Ontology annotations

Any process that modulates the levels of hormone within an organism or a tissue. A hormone is any substance formed in very small amounts in one specialized organ or group of cells and carried (sometimes in the bloodstream) to another organ or group of cells in the same organism, upon which it has a specific regulatory action.

Identifier: GO:0010817
Parent terms: is a regulation of biological quality
Child terms with annotated genes: regulation of angiotensin levels in blood (13); hormone transport (120); regulation of hormone metabolic process (52); hormone metabolic process (234); regulation of hormone secretion (350)
Aspect: biological process
Further genes annotated only to more specific terms: 676
Evidence codes: IEA electronic annotation; IMP mutant phenotype; ISO sequence orthology; ISS sequence or structural similarity

Genes annotated directly (8):
- Bcat2 (branched chain amino acid transaminase 2): acts upstream of or within, ISO
- Cacna1a (calcium voltage-gated channel subunit alpha1 A): acts upstream of or within, ISO
- Rab11fip1 (RAB11 family interacting protein 1): involved in, IEA
- Rab11fip5 (RAB11 family interacting protein 5): involved in, IEA
- Rdh10 (retinol dehydrogenase 10): involved in, IEA
- Sin3a (SIN3 transcription regulator family member A): involved in, IMP PMID:15731170
- Slc39a14 (solute carrier family 39 member 14): acts upstream of, ISO
- Sox8 (SRY-box transcription factor 8): acts upstream of or within, ISO | involved in, ISS
